Organism: Homo sapiens
Source: Harmonizome dataset COMPARTMENTS Text-mining Protein Localization Evidence Scores 2025
Set type: cellular component
Association: protein-cellular component associations from automated text-mining of biomedical literature
Measurement: association by text-mining

Genes (800):
PIWIL1, PIWIL4, CD302, DICER1, RPL29, C4A, H3-4, H3-3B, H3-5, H3-7, H2AC19, H2AC20, H4C7, H4C15, H2AZ1, ADCY10, H2BC21, H1-0, PGBD5, DOLK, SPO11, INO80B, CENPA, NUP98, RPL21,
RBL1, HVCN1, MT1E, RAD51, XRCC5, TERT, TMEM150B, PGBD2, TUBD1, H2AX, SCARA3, PPP3CA, OR2AG1, PGRMC1, H2AZ2, VCAN, XRCC6, BRIP1, CCDC169-SOHLH2, XRCC4, TERF1, TINF2, PIWIL2, HSPA4, TSHZ1,
AGO3, IFT57, POT1, MIER1, RAG1, TLR1, PIF1, WRN, SULT1E1, TUBE1, LOC102724560, NCBP2L, H2AC4, ERVFRD-1, ZFR, ERV3-1, LEMD2, POLR3E, H2AC11, SFI1, RECQL, SRSF1, ERVW-1, NUP93, CETN2,
KAT2B, PRR13, KAT2A, TNP1, H1-2, DROSHA, SERPINB6, RBBP7, ATRX, PGBD1, RPP25, RBBP4, AGO4, GPR101, DOP1A, MYC, NUP85, SRCAP, IGF2R, TECR, MAN1C1, CENPB, SEH1L, ADAMTSL4-AS2, SMARCA2,
DNAJC5, CTC1, TBL1X, CEP20, POLR2B, CALM3, RSPH6A, SMC4, H2BC17, FBL, ZMYND10, AGO2, CCDC81, REC8, CBX5, SMARCA4, METTL4, POLR2C, TTLL2, CPAP, MAP7D3, AKAP4, SUPT16H, BBS7, ANP32E,
TDRD5, ETF1, RAG2, CDK1, PRKDC, ATM, MAT2A, MSH4, LBR, MYCBPAP, MLH1, FBF1, RSU1, SASS6, CASS4, AHCTF1, PGBD4, SMARCA1, XRN2, MOB4, RAD52, SETMAR, CALML3, H3C7, CETN3,
MORN2, POP7, CALML6, CALML4, TAAR9, SMARCA5, CALML5, TRIM24, LINC02610, JADE3, CFAP298, RTEL1, NUP155, VPS8, SUV39H1, TDRD9, TPR, RAD50, NUP160, NASP, DMAP1, GPR61, LRGUK, ZPR1, H2AB1,
EXO1, MT2A, UBA2, TP53, TTLL1, PPP1R42, RSPH3, MMP2, SUPT6H, H2AC7, H1-4, DHX36, ADSS2, MUS81, POLR2A, IFT140, PSMC3IP, HDAC9, HMGB3, GTSF1, SORT1, SETX, SUPT5H, NUP133, SPINK1,
MSH5, CFAP20, HSP90AA1, KRT37, H1-6, HSP90AB1, HFM1, ATP6V1E2, CETN1, HIRA, TBP, IFT172, TMEM150A, CFAP300, POLR1A, GABARAPL2, MYBBP1A, LEMD3, H2BC9, MCM9, LOC102723407, ALG1, NUP153, H2BC12, HAT1,
LTB4R, UPF2, RRP1B, ERI1, H2BC1, SUPT4H1, NUP62, MYBL1, DNAI3, NUP50, ADGB, AGO1, SERPINA2, MCM6, NDC1, ZFPL1, H2BK1, H2BW2, H2BW1, ATAT1, H2BC12L, LARP7, H2BC13, H2BC18, TCEA3,
BBS9, EXD3, H2BC14, H2BC26, H1-5, CCNL2, LIG4, H2BC15, NUP205, CTSL, H2BC3, RNF212, NHEJ1, H2BC11, LIN54, MAEL, H2BC4, INO80C, H2BC5, NUP188, MYB, NUP37, KIT, MSH2, EPC1,
ZNF410, SFR1, IFT46, TDRD6, RNASE7, LRBA, ASF1A, CAMKMT, MED31, NUP88, NUP210, SETD1A, CFAP91, TDRD1, GLE1, NUP107, HNMT, ALG3, SIRT2, H3C13, CENPC, GABARAPL1, TCEA1, ANAPC10, ADARB1,
SEC13, SERPINB8, MSH6, ENDOG, BLM, MCM8, CDC73, CFAP69, POLK, MORF4L1, TCEA2, LARP1, DNMT1, CCT3, CTCF, UPF3A, FMR1, AURKB, DKC1, DNTT, H1-3, MSRB2, PCSK5, MTA2, GBE1,
POC5, MAZ, TUB, TMEM115, ANO1, PCNA, BRCA1, NUP43, AMY1A, CHEK1, FAM20C, FEN1, NUP58, ALG14, TXNRD3, WEE1, NCBP2, CAPN9, BRD8, ERCC6, KMT2A, MSL3, CHEK2, MND1, CCNA1,
RET, ASPN, HNRNPA1, RAB12, TNFRSF8, OFD1, DHFR, CILK1, PHGDH, NRDE2, SLX1A, CFAP251, MOB2, CDC14A, YEATS4, PIWIL3, TROAP, CIMAP2, UPF1, RAD21, CYP27B1, REEP5, DDX43, ELP3, H1-8,
SLC36A2, PI15, CDK2, PPIL2, PAX5, CFAP57, SLC39A1, BACE2, TP53BP1, UBE2V1, RAN, POU5F1, TDRKH, EP400, SLBP, CAPN8, TDRD7, SUZ12, PAX8, TTC1, IFT88, TKFC, SSRP1, H1-7, ASF1B,
BMP7, PYDC1, PIBF1, TIGD5, NF1, CCR8, TTC21B, EMD, IER3, DNA2, DAXX, RAB36, SAP30, TIGD6, PLD6, PDGFA, DNAJC7, KRT7, CCNA2, MZT1, PTGES3, DNMT3A, RASGRF1, WDR90, HSPA2,
TGFBRAP1, POLI, TTC12, CD34, CAPN6, PDCD11, CDK20, DNAH8, U2AF1, MLH3, ATP6V1E1, AGTR2, UBC, RPA3, RNF212B, SPAST, ADIRF, NISCH, SSB, H1-1, DNMT3L, CEP135, TIGD7, IWS1, TCF15,
NF2, METTL3, TTLL9, ALG11, IFT43, RCC1, CAPN5, LMTK1, TOP2B, KPNB1, CFAP61, LSM2, NXT1, TIGD2, HORMAD1, RANGAP1, CD99, PLEK, GAA, SERPINE2, RPS27A, MMP12, WRAP53, TIGD3, KAT5,
RPL15, TOP2A, VPS72, IFT52, INS, RGPD2, NRAS, CDK10, NUCB1, POLR2J, HDAC8, SETD2, MSRB3, NOP10, CHD7, TMC6, RANBP2, RCOR1, CEP350, TERF2IP, LIN9, ATG5, JAZF1, CDKN2A, EHMT2,
NUBP2, AGA, EEF1A1, H1-10, CFAP52, HNRNPU, GAPDH, CD2, KRT20, ZBED5, PLEK2, TMPRSS11D, LINS1, SETDB1, SOHLH1, PPIG, SMC1A, HDAC1, PGM1, EED, SMARCB1, TBXAS1, RBBP8, TMEM201, PTTG2,
SMG6, NUTF2, SPAG6, LRRC45, SMARCC1, EZH2, ERCC3, TIGD4, BBOF1, SEPHS2, FKBP6, TIGD1, PARP1, NME2, SLC25A18, RNF168, POTEF, MTOR, TUBGCP5, CROCC, MRE11, CFAP92, RHOD, XPNPEP3, SCAI,
RNF2, GEN1, TUBGCP4, TBPL2, DYNLL1, SPEF2, BRAF, RAB32, PIR, TOP3A, BANF1, RNF17, ZNF649, CBX7, TIPARP, PXDNL, EN2, ZCCHC13, KDM4A, DOCK6, PXDN, ICA1, MSRB1, IFT25, CABLES2,
DPP10, CYP1A1, PLK4, GMNN, ETV4, XPNPEP2, UNC119, TFPI, ZIC1, HDAC2, CCDC15, DRC4, KIF17, CCP110, CCNB1, ENDOU, FIGN, MOGAT2, STN1, BCL2, SAP18, CDK14, REV1, RCC2, PTEN,
CHML, NPHP4, SETD1B, MARF1, SLPI, CCND1, VPS11, BMP8A, SLC25A6, CCT4, CFAP299, HSPA14, CHAF1A, PAPOLB, PARP6, ORC5, TRAF7, ARHGEF3, DDX17, BBOX1, PAPOLA, IDH2, PACRGL, RUVBL2, CNTLN,
UBN1, DAW1, DHX9, DNMT3B, SIN3B, PTTG1, MBTD1, GOLIM4, HPGDS, SP9, ZNF768, BTBD18, TXNL4B, MEN1, BANP, PAPOLG, ATRIP, IDH1, TMEM107, NUP214, DDX42, TAF3, MYBPH, DFFB, TUBB,
ARHGEF1, R3HCC1L, CDYL, ERMARD, RPL36, TYR, STK38, MRPL37, NUFIP1, HMGXB3, MPC2, ZC3H6, PLAGL2, EEF2, RDX, HJURP, POLR2G, NANOG, TUBA1C, MAJIN, CCDC61, POLD1, TTL, ETV1, NTHL1,
AKAP12, CHD1, ENDOV, SLCO6A1, BBS4, NKX2-1, NUP35, IFT27, MACROH2A1, CNGB1, CSKMT, H2AB2, CAPN7, CDC6, RAB22A, SIRT1, LTB4R2, FUT4, POC1A, CRMP1, NCAM1, SPAG9, PIK3CA, CENPQ, MCMDC2,
THOC2, NHP2, TCFL5, CDK19, GAPDHS, MDC1, CMC4, PIK3CG, ERBB2, MRPL58, RAD9A, SKP1, KRT35, CHGA, CBX3, MPZ, PFN4, RBM8A, GPAT2, MOV10L1, CCNB1IP1, CENPL, PFN3, CSN1S1, TERF2,
EN1, CES1, POC1B, MITF, PNMA5, DDX39B, LSP1, KDF1, MRM2, NXF1, GPC3, RAB6C, CFAP43, BRCA2, CFDP1, AKT1, PIP4K2A, UBE2I, AIMP1, HORMAD2, AGFG1, SLC25A21, HAUS6, TASP1, CDK7,
FKBP10, FAABTP, TERB1, TNFRSF17, NUP42, ATG12, ETV5, FUT2, KRT19, ACD, CCDC6, CEP290, CLEC5A, IFT38, ABL1, TNRC6A, E2F4, HDAC3, IPO5, EWSR1, POM121C, CCDC180, LRRC56, THAP9, UBE2V2,
PTPRC, CASP8, TOP3B, CREB3L4, CYB5B, SLX4, PGK2, PGM2, GLUL, ALPP, RING1, SAMD14, NAPSA, TMEM209, REC114, SUMO1, BMP8B, ING3, CRYGS, MSRA, IFT20, AASDHPPT, E2F8, DRC2, SMG1

Gene list: Macronucleus
A membrane-bounded organelle of ciliated protozoan cells that contains polyploid copies of a portion of the cell's complete genome. Transcription of genes occurs in macronuclei. Some ciliate species may contain multiple macronuclei per cell. (Gene Ontology, GO_0031039)
Link: http://amigo.geneontology.org/amigo/term/GO:0031039
